Organism: Homo sapiens
Source: RegNetwork

Targets (10):
- CCDC85B (coiled-coil domain containing 85B)
- CCN3 (cellular communication network factor 3)
- EXOSC5 (exosome component 5)
- NFKBIB (NFKB inhibitor beta)
- POLR2A (RNA polymerase II subunit A)
- POLR2B (RNA polymerase II subunit B)
- POLR2C (RNA polymerase II subunit C)
- POLR2D (RNA polymerase II subunit D)
- POLR2E (RNA polymerase II, I and III subunit E)
- POLR2H (RNA polymerase II, I and III subunit H)

Regulator: POLR2L (RNA polymerase II, I and III subunit L)
